GO term: closure of optic fissure
Species: Danio rerio
Database: Gene Ontology annotations
Description: The closure of the temporary ventral gap in the optic cup that contributes to its shaping.
Identifier: GO:0061386
Parent terms: is a morphogenesis of an epithelial sheet; part of optic cup morphogenesis involved in camera-type eye development
Aspect: biological process
Evidence codes: IGI genetic interaction; IMP mutant phenotype; ISS sequence or structural similarity

Genes annotated directly (17):
- adamts16 (ADAM metallopeptidase with thrombospondin type 1 motif, 16): acts upstream of or within, IGI with ZFIN:ZDB-MRPHLNO-050714-1, ZFIN:ZDB-MRPHLNO-180831-2 PMID:29625437; IMP PMID:29625437
- afap1l2 (actin filament associated protein 1 like 2): acts upstream of or within, IMP PMID:30521666
- fat1a (FAT atypical cadherin 1a): acts upstream of or within, IMP PMID:30862798
- fgf8a (fibroblast growth factor 8a): acts upstream of or within, IGI with ZFIN:ZDB-MRPHLNO-050714-1, ZFIN:ZDB-MRPHLNO-180831-2 PMID:29625437
- foxc1a (forkhead box C1a): acts upstream of or within, IMP PMID:21555593
- lmx1bb (LIM homeobox transcription factor 1, beta b): acts upstream of or within, IGI with ZFIN:ZDB-MRPHLNO-091218-7, ZFIN:ZDB-MRPHLNO-100629-3 PMID:19500562
- mab21l2 (mab-21-like 2): acts upstream of or within, IMP PMID:31037784
- nid2a (nidogen 2a (osteonidogen)): acts upstream of or within, IMP PMID:31034836
- phactr4a (phosphatase and actin regulator 4a): involved in, ISS
- phactr4b (phosphatase and actin regulator 4b): involved in, ISS
- pitx2 (paired-like homeodomain 2): acts upstream of or within, IMP PMID:21555593
- ptch2 (patched 2): acts upstream of or within, IMP PMID:39166841
- sfrp1a (secreted frizzled-related protein 1a): acts upstream of or within, IGI with sfrp5 PMID:24457098
- tfec (transcription factor EC): acts upstream of or within, IGI with ZFIN:ZDB-GENO-211027-12 PMID:32541011
- tln1 (talin 1): acts upstream of or within, IMP PMID:27634568
- vax1 (ventral anterior homeobox 1): acts upstream of or within, IMP PMID:12538521
- vax2 (ventral anterior homeobox 2): acts upstream of or within, IMP PMID:12538521
